Disease: Adducted Thumbs Syndrome
Species: Rattus norvegicus
Database: Rat Genome Database disease ontology annotations
Identifier: DOID:9004014
Synonyms: congenital clasped thumbs
Parent terms: is a syndrome; is a Multiple Abnormalities
Child terms with annotated genes: Ehlers-Danlos syndrome musculocontractural type 2 (1)
Evidence codes: ISO sequence orthology

Genes annotated directly (9):
- Bicd2 (BICD cargo adaptor 2): ISO from ClinVar PMID:23664119
- Cacna1e (calcium voltage-gated channel subunit alpha1 E): ISO from ClinVar PMID:17660294
- Chst14 (carbohydrate sulfotransferase 14): ISO from CTD PMID:20004762
- Ddx3x (DEAD-box helicase 3, X-linked): ISO from ClinVar PMID:12535527
- Ecel1 (endothelin converting enzyme-like 1): ISO from ClinVar PMID:23261301
- Pla2g6 (phospholipase A2 group VI): ISO from ClinVar PMID:18414213
- Pycr1 (pyrroline-5-carboxylate reductase 1): ISO from ClinVar PMID:19648921
- Rab11a (RAB11a, member RAS oncogene family): ISO from ClinVar PMID:25741868
- Snap25 (synaptosome associated protein 25): ISO from ClinVar PMID:25741868

Further genes annotated to more specific terms (1):
- Dse (dermatan sulfate epimerase)
